Gene list: regulation of mitotic recombination (GO:0000019)
Species: Drosophila melanogaster
Database: FlyEnrichr library GO Biological Process GeneRIF Predicted zscore
Set type: genes predicted for the term from their co-expression with genes already linked to it

Genes (63):
- tra2 (transformer 2)
- Blm (Bloom syndrome helicase)
- C1GalTA (Core 1 Galactosyltransferase A)
- gwl (greatwall)
- Rme-8 (Receptor mediated endocytosis 8)
- srl (spargel)
- MAN1 (MAN1)
- Arp2 (Actin-related protein 2)
- Yif1 (Yip1-interacting factor 1)
- slmb (supernumerary limbs)
- chm (chameau)
- stg (string)
- CycA (Cyclin A)
- nopo (no poles)
- elg1 (enhanced level of genomic instability 1)
- spag (spaghetti)
- mus101 (mutagen-sensitive 101)
- Fic (Fic domain-containing protein)
- Sas-6 (Spindle assembly abnormal 6)
- eIF4E1 (eukaryotic translation initiation factor 4E1)
- cal1 (chromosome alignment defect 1)
- mtrm (matrimony)
- Mps1 (Monopolar spindle 1)
- Ets97D (Ets at 97D)
- gcl (germ cell-less)
- pim (pimples)
- endos (endosulfine)
- Marcal1 (Marcal1)
- me31B (maternal expression at 31B)
- WRNexo (WRN exonuclease)
- Kap-alpha1 (karyopherin alpha1)
- Hsf (Heat shock factor)
- amx (almondex)
- Klp10A (Kinesin-like protein at 10A)
- JIL-1 (JIL-1 kinase)
- Grip71 (Grip71)
- CycD (Cyclin D)
- BigH1 (Histone H1 variant BigH1)
- Ufm1 (Ubiquitin-fold modifier 1)
- lok (loki)
- Ptp69D (Protein tyrosine phosphatase 69D)
- Afti (Aftiphilin)
- twf (twinfilin)
- ana2 (anastral spindle 2)
- schlank (schlank)
- bru1 (bruno 1)
- pelo (pelota)
- Cdk2 (Cyclin-dependent kinase 2)
- Larp7 (La related protein 7)
- Brca2 (BRCA2, DNA repair associated)
- CG6927 (uncharacterized protein)
- Cenp-C (Centromeric protein-C)
- Icmt (Isoprenylcysteine carboxyl methyltransferase)
- DCAF12 (DDB1 and CUL4 associated factor 12)
- Klp67A (Kinesin-like protein at 67A)
- RecQ5 (RecQ5 helicase)
- Gem3 (Gemin 3)
- nudE (nudE)
- mnd (minidiscs)
- Ada2b (transcriptional Adaptor 2b)
- Etl1 (Etl1)
- phr6-4 ((6-4)-photolyase)
- aurA (aurora A)
